Organism: Arabidopsis thaliana
Source: Gene Ontology annotations
Aspect: biological process
Evidence codes: IBA biological aspect of ancestor; IMP mutant phenotype

Genes annotated directly (4):
- WIT1 (WPP domain-interacting protein 1): involved in, IBA
- SUN1 (SAD1/UNC-84 domain protein 1): involved in, IMP PMID:25759303
- XI-I (myosin): involved in, IMP PMID:23973298
- WIT2 (WPP domain-interacting protein 2): involved in, IMP PMID:25759303; IBA

GO term: regulation of establishment or maintenance of cell polarity regulating cell shape
Any process that modulates the frequency, rate or extent of establishment or maintenance of cell polarity regulating cell shape.
Identifier: GO:2000769
Parent terms: is a regulation of cell shape; is a regulation of establishment or maintenance of cell polarity
Regulates: regulates establishment or maintenance of cell polarity regulating cell shape
